PD000603
Homo sapiens, Probes & Drugs

Targets (19):
- AKR1B1 (aldo-keto reductase family 1 member B): biochemical pActivity 5.37
- ALDH1A1 (aldehyde dehydrogenase 1 family member A1): biochemical pActivity 4.7
- ALOX12 (arachidonate 12-lipoxygenase, 12S type): biochemical pActivity 5.0
- ALOX15 (arachidonate 15-lipoxygenase): biochemical pActivity 5.0
- ALOX5 (arachidonate 5-lipoxygenase): cellular pActivity 4.38
- CYP3A4 (cytochrome P450 family 3 subfamily A member 4): biochemical pActivity 5.8
- FTL (ferritin light chain): biochemical pActivity 4.5
- HPGD (15-hydroxyprostaglandin dehydrogenase): biochemical pActivity 5.0
- KDM4E (lysine demethylase 4E): biochemical pActivity 4.4
- KMT2A (lysine methyltransferase 2A): biochemical pActivity 4.45
- MAOA (monoamine oxidase A): cellular pActivity 4.18
- MAOB (monoamine oxidase B): cellular pActivity 6.1
- MAPK1 (mitogen-activated protein kinase 1): biochemical pActivity 4.9
- MAPT (microtubule associated protein tau): biochemical pActivity 4.7
- MEN1 (menin 1): biochemical pActivity 4.45
- PTGS1 (prostaglandin-endoperoxide synthase 1): cellular pActivity 4.38
- PTGS2 (prostaglandin-endoperoxide synthase 2): cellular pActivity 4.38
- RORC (RAR related orphan receptor C): biochemical pActivity 4.45
- XDH (xanthine dehydrogenase): biochemical pActivity 4.1
